Organism: Homo sapiens
Source: Probes & Drugs

Targets (10):
- GRIN1 (glutamate ionotropic receptor NMDA type subunit 1): blocker; biochemical pActivity 8.71; drug target
- GRIN2A (glutamate ionotropic receptor NMDA type subunit 2A): blocker; biochemical pActivity 8.71; drug target
- GRIN2B (glutamate ionotropic receptor NMDA type subunit 2B): blocker; biochemical pActivity 8.71; drug target
- GRIN2C (glutamate ionotropic receptor NMDA type subunit 2C): blocker; biochemical pActivity 8.71; drug target
- GRIN2D (glutamate ionotropic receptor NMDA type subunit 2D): blocker; biochemical pActivity 8.71; drug target
- GRIN3A (glutamate ionotropic receptor NMDA type subunit 3A): blocker; biochemical pActivity 8.71; drug target
- GRIN3B (glutamate ionotropic receptor NMDA type subunit 3B): blocker; biochemical pActivity 8.71; drug target
- SCN1A (sodium voltage-gated channel alpha subunit 1): biochemical pActivity 5.76
- SCN2A (sodium voltage-gated channel alpha subunit 2): biochemical pActivity 5.76
- SCN3A (sodium voltage-gated channel alpha subunit 3): biochemical pActivity 5.76

Compound: CNS-5161
